Gene set: H3K9me3 fibroblast of lung hg19
Species: Homo sapiens
Database: Enrichr library ENCODE Histone Modifications 2015
Set type: genes marked by a histone modification in a cell type, from ChIP-seq
Resource: http://genome.ucsc.edu/ENCODE/downloads.html

Genes (2322):
AACSP1, AAGAB, AASDHPPT, AATF, ABCA17P, ABCA3, ABCA4, ABCA8, ABCA9, ABCB11, ABHD17C, ABHD2, ABHD4, ACKR1, ACO1, ACOT12, ACP1, ACSS1, ACTB, ACTBL2, ACTL8, ACTN2, ACTRT2, ACY3, ACYP2,
ADAM6, ADAMTS12, ADAMTS16, ADAMTS17, ADAMTS18, ADAMTS19, ADAMTS20, ADAMTSL1, ADAMTSL3, ADARB2, ADARB2-AS1, ADCY2, ADCY7, ADCY9, ADGRD2, ADGRE1, ADGRG6, ADGRL2, ADM, ADNP2, ADORA2A-AS1, ADPGK, ADRA1D, ADSS2, AFG3L1P,
AGBL1, AGBL4, AGGF1, AJAP1, AKAIN1, AKAP10, AKR1E2, AKT3, ALDH1L2, ALDOB, ALOX15B, ALX1, ALX3, AMBP, AMN, AMN1, AMOTL1, ANGPTL1, ANGPTL2, ANKDD1A, ANKRD26P1, ANKRD26P3, ANKRD30A, ANKRD30B, ANKRD30BL,
ANKRD30BP2, ANKRD54, ANO5, ANO8, ANOS1, ANP32CP, ANXA2, AP1B1P1, APCDD1L, APEH, APMAP, APOBEC4, ARFGAP3, ARHGAP29, ARHGAP30, ARHGAP39, ARHGEF3, ARPC4, ARPC4-TTLL3, ARX, ASGR2, ATF4, ATF7IP2, ATOH1, ATP12A,
ATP5F1EP2, ATP5MGL, ATP8B1, ATP8B5P, ATP9B, AURKC, B3GALT2, B3GALT6, BACH1, BARHL1, BARHL2, BARX1, BASP1P1, BCAR3, BCL10, BCL11B, BCOR, BCR, BCRP2, BDNF, BEND2, BEND5, BIRC8, BMAL1, BMP4,
BORCS6, BPIFA2, BPIFB2, BRD7P3, BRINP1, BSND, BTG2, BTNL8, C10orf88, C14orf39, C17orf100, C17orf67, C18orf63, C19orf18, C19orf38, C1orf105, C1orf115, C1orf198, C1orf21, C1orf220, C1orf35, C1orf52, C1orf53, C1orf74, C1orf87,
C1orf94, C1QTNF9B, C1RL-AS1, C22orf15, C22orf39, C2CD2, C3orf85, C6orf118, CA10, CA12, CABP5, CACNA1I, CACNG1, CACNG3, CACNG4, CACNG5, CADPS, CALM3, CALN1, CALR, CAMK1G, CAMSAP1, CAPN9, CAPSL, CARMN,
CARTPT, CASC16, CASP2, CATSPERE, CBLN4, CBR1, CCBE1, CCDC140, CCDC166, CCDC178, CCDC181, CCDC185, CCDC190, CCDC25, CCDC80, CCDC82, CCER1, CCIN, CCL11, CCN1, CCN4, CCNQ, CCNQP1, CCT8L2, CD200R1L,
CD24, CD300A, CD300LB, CD300LD-AS1, CD44, CD5, CD7, CDC27, CDC50B, CDCP1, CDH1, CDH8, CDIN1, CDIP1, CDK10, CDKN2A, CDKN2B, CDPF1, CDRT4, CEACAM18, CECR7, CELSR1, CELSR2, CELSR3, CEMIP,
CENPBD1P, CENPF, CENPI, CENPM, CER1, CERK, CERS5, CERS6, CFAP74, CHCHD10, CHEK2P2, CHL1, CHML, CHODL, CHRM3, CHRNA4, CHST9, CIMAP2, CIMIP4, CITED2, CLDN11, CLDN17, CLEC14A, CLIC6, CLK4,
CNN3, CNTN4, CNTNAP2, CNTNAP4, CNTNAP5, COA6, COA7, COCH, COG2, COIL, COL23A1, COMMD5, COMMD6, COP1, COX6A2, COXFA4, CPA4, CPEB1, CPNE8, CPXM1, CRISP2, CRISP3, CRLF2, CRNDE, CSF2RA,
CSF2RB, CSMD1, CSMD2, CSMD3, CSNK1A1L, CSNK1A1P1, CSTL1, CTAGE1, CTAGE7P, CTBP1, CTBP1-DT, CTHRC1, CTNNA2, CTNNAL1, CTNND2, CTSL, CTXN2, CXorf51A, CXorf51B, CYB561, CYP17A1, CYP2D7, CYP2J2, CYP4F11, CYP4F12,
CYP4F2, CYP4F24P, CYTH4, CYYR1, DAAM1, DAB1, DAOA, DBX1, DCAF12L1, DCAF17, DCAF4L2, DCAF8L1, DCDC1, DCK, DCP1B, DDAH1, DDI1, DDIT3, DDX11L1, DDX11L9, DDX19B, DDX43, DEFA6, DEFB110, DELEC1,
DEPDC1, DERL3, DHCR24, DHCR7, DHX40, DHX9, DIO3, DIS3L2, DKFZp434L192, DLGAP1, DLX4, DMRT2, DMRT3, DNAAF5, DNAH9, DNAJA1P5, DNASE2, DOCK2, DORIP1, DPH5, DPP10, DPPA2, DPPA5, DPYD, DRD5,
DSC1, DSC2, DSC3, DSCAM, DSCAM-AS1, DSCR4, DSCR8, DSEL, DSG1, DSG3, DSG4, DTHD1, DTWD1, DUOX1, DUS3L, DUSP1, DUSP10, DUSP22, DUSP23, DYNLT1, EARS2, EBLN3P, EDEM3, EDF1, EDN3,
EDRF1, EEF2, EFCAB13, EFHD2, EGFR, EIF1, EIF2AK4, EIF3IP1, EIF4A2, EIF5A2, EIPR1, ELAVL4, ELFN1, ELOA2, ELP1, EMC10, EMID1, EML4, EMP1, EN1, ENO1, ENO1-AS1, EPB41L4B, EPHA6, EPHA7,
ERCC6L2-AS1, ERG28, ERICH1, ERICH3, ERVV-1, ERVV-2, ESPNP, ESRRG, ETFA, EVX2, EWSR1, EXOC8, EXT1, F3, F5, F9, FAAH, FAM110C, FAM120A, FAM153CP, FAM174B, FAM227B, FAM27E5, FAM30A, FAM47A,
FAM50B, FAM89A, FAN1, FANK1, FASLG, FBLL1, FBLN1, FBXO39, FCAR, FCER1A, FCMR, FCN1, FEM1C, FERD3L, FGF7, FGF9, FGGY, FH, FHAD1, FIRRM, FLJ25363, FLJ25758, FLJ31662, FLJ35024, FLJ35282,
FLJ36000, FLJ37035, FLJ42102, FLJ46066, FLJ46257, FLJ46361, FMC1, FMR1-AS1, FMR1NB, FOXL2NB, FOXO3B, FOXR1, FPGT-TNNI3K, FPR3, FRG1, FRG1BP, FRG2C, FRMD6-AS1, FSAF1, FSCB, FSHB, FSHR, FSIP2, FST, FSTL5,
FTH1, FTHL17, FTL, FYB2, FZD2, FZD7, GAB4, GABRA3, GABRA6, GABRE, GABRG2, GADD45A, GADL1, GALNT13, GALNT14, GARIN5A, GATA3, GCLM, GCSAML, GDA, GDPD4, GEMIN8P4, GHSR, GIMAP4, GIMAP6,
GIMAP7, GJB2, GLB1L2, GLRA3, GLS2, GNA14, GNAQ, GNAS-AS1, GNB5, GNG12, GNG2, GNG5, GNL3L, GNPAT, GOLGA5, GP1BB, GP2, GPR101, GPR139, GPR143, GPR149, GPR158, GPR176, GPR26, GPR31,
GPR37, GPR65, GPR82, GPR87, GPR88, GPX1, GRAMD4, GREM1, GREM2, GRHL2, GRK1, GRK7, GRM3, GRM7, GRXCR1, GSC, GSC2, GSDMD, GSN, GSS, GSX1, GTF2A2, GTPBP3, GUCA1C, GUCD1,
GUSBP10, H1-1, H19, H2AC2P, H2AJ, H2BW1, H2BW2, H3C1, H3C6, H4C7, H4C8, HAND2, HAND2-AS1, HAUS7, HCN1, HDC, HDGFL1, HERPUD2, HGF, HIF1A, HIRA, HLF, HLX, HMG20A, HNF4G,
HOOK1, HOXB13, HOXC10, HOXC11, HOXC13, HPVC1, HS2ST1, HSD11B1, HSPA2, HSPA5, HULC, HYI, ICE1, ID2B, IFI16, IFI44, IFI44L, IFNA1, IFNA2, IFNA5, IFNA6, IFNA8, IFNB1, IFNW1, IGFBP4,
IGSF9B, IL1R1, IL33R, IL36R, IL3RA, IL5RA, INMT-MINDY4, INSL5, INSL6, INSM2, IQCH, IRAG1-AS1, IRF4, IRF6, ISG15, ITPRID1, IZUMO2, JRKL, KASH5, KAZN, KBTBD6, KBTBD7, KCNA1, KCNA3, KCNA7,
KCNC1, KCNC3, KCND2, KCNG2, KCNG3, KCNH7, KCNIP3, KCNJ10, KCNJ15, KCNJ16, KCNJ18, KCNJ3, KCNK9, KCNV2, KDM3A, KDM3B, KHDRBS2, KHDRBS3, KIF12, KIF25, KIF2B, KIFAP3, KIR2DL1, KIR2DL3, KIR2DS4,
KIR3DL1, KIR3DL2, KIR3DL3, KIR3DX1, KISS1, KITLG, KLF1, KLF14, KLF2, KLF6, KLF7, KLHL1, KLHL14, KLHL22, KLHL35, KLHL9, KLK5, KLK6, KLK7, KLK8, KLK9, KPLCE, KPRP, KRABD3, KRABD5,
KRT32, KRT33A, KRT34, KRT38, KRT39, KRTAP1-1, KRTAP1-3, KRTAP1-5, KRTAP10-10, KRTAP10-5, KRTAP10-8, KRTAP11-1, KRTAP12-2, KRTAP12-3, KRTAP12-4, KRTAP13-1, KRTAP13-2, KRTAP13-4, KRTAP16-1, KRTAP19-1, KRTAP19-2, KRTAP19-3, KRTAP19-4, KRTAP19-5, KRTAP19-6,
KRTAP19-7, KRTAP19-8, KRTAP2-2, KRTAP20-1, KRTAP20-2, KRTAP20-3, KRTAP20-4, KRTAP21-1, KRTAP21-2, KRTAP22-1, KRTAP22-2, KRTAP23-1, KRTAP3-1, KRTAP4-12, KRTAP4-6, KRTAP6-1, KRTAP6-2, KRTAP6-3, KRTAP7-1, KRTAP8-1, KYAT3, LAMTOR1, LARGE1, LAYN, LCE1C,
LCE1E, LCE1F, LCE3A, LCE3B, LCE3C, LCE4A, LCN8, LDLRAD3, LEP, LHFPL7, LHX6, LILRP2, LIMK2, LINC00028, LINC00051, LINC00161, LINC00207, LINC00221, LINC00226, LINC00273, LINC00301, LINC00304, LINC00307, LINC00317, LINC00327,
LINC00410, LINC00421, LINC00442, LINC00460, LINC00466, LINC00470, LINC00473, LINC00474, LINC00487, LINC00488, LINC00511, LINC00588, LINC00955, LINC01121, LINC01193, LINC01446, LINC01550, LINC01551, LINC01555, LINC01630, LINC02145, LINC02817, LINC02872, LINC02897, LINC02903,
LINGO2, LMNA, LMO3, LMO4, LMTK3, LOC100101266, LOC100124692, LOC100128164, LOC100128531, LOC100128554, LOC100128675, LOC100128714, LOC100128787, LOC100128788, LOC100128946, LOC100129055, LOC100129138, LOC100129520, LOC100130386, LOC100130581, LOC100130700, LOC100130950, LOC100130954, LOC100131060, LOC100131208,
LOC100131234, LOC100131496, LOC100131825, LOC100132215, LOC100132273, LOC100132526, LOC100132707, LOC100133050, LOC100134259, LOC100134868, LOC100270679, LOC100271722, LOC100286922, LOC100287036, LOC100288814, LOC100289211, LOC100292680, LOC100302401, LOC100379224, LOC100499194, LOC100505715, LOC100505768, LOC100505795, LOC100505806, LOC100505832,
LOC100505964, LOC100505967, LOC100506012, LOC100506023, LOC100506033, LOC100506050, LOC100506122, LOC100506172, LOC100506195, LOC100506321, LOC100506384, LOC100506650, LOC100506730, LOC100506835, LOC100506888, LOC100506930, LOC100507055, LOC100507096, LOC100507205, LOC100507206, LOC100507217, LOC100507299, LOC100507346, LOC100507377, LOC100507433,
LOC100507651, LOC100526771, LOC100533997, LOC100631378, LOC100859930, LOC116437, LOC145783, LOC145837, LOC147670, LOC148824, LOC150185, LOC150568, LOC151171, LOC151174, LOC152742, LOC154822, LOC154860, LOC157381, LOC158435, LOC1720, LOC201617, LOC253039, LOC255025, LOC255512, LOC255654,
LOC283624, LOC283710, LOC283738, LOC283867, LOC283914, LOC284379, LOC284551, LOC284578, LOC284661, LOC284788, LOC284801, LOC284865, LOC285084, LOC285484, LOC285593, LOC285878, LOC285889, LOC285954, LOC286083, LOC286114, LOC286177, LOC286238, LOC286359, LOC286367, LOC338817,
LOC339166, LOC339685, LOC339822, LOC339975, LOC347411, LOC386758, LOC387647, LOC388906, LOC388946, LOC389023, LOC389458, LOC389705, LOC392364, LOC399708, LOC400084, LOC400680, LOC401074, LOC401320, LOC401324, LOC401463, LOC402779, LOC440117, LOC440518, LOC440563, LOC440900,
LOC440970, LOC441455, LOC441601, LOC441666, LOC442132, LOC619207, LOC641364, LOC641367, LOC641467, LOC641518, LOC641746, LOC642236, LOC643387, LOC643542, LOC643723, LOC644246, LOC644554, LOC644649, LOC644936, LOC645166, LOC645355, LOC645949, LOC646626, LOC646627, LOC646813,
LOC647012, LOC648987, LOC649395, LOC728558, LOC728716, LOC728752, LOC729678, LOC729862, LOC730102, LOC730811, LOC84856, LOC90499, LOC90834, LOC91948, LOC93432, LRATD2, LRG1, LRIF1, LRRC1, LRRC2, LRRC27, LRRC3, LRRC59, LRRC7, LRRK1,
LRRN1, LRRTM3, LRSAM1, LSAMP, LUC7L2, LYPD3, LYPLAL1, LYVE1, MAB21L2, MACROD2, MACROD2-AS1, MAEL, MAFF, MAGEA10, MAGEA5P, MAGEB10, MAGEB18, MAGEB6, MAGEC1, MAGEC2, MAGEC3, MAGEE2, MAGEL2, MAMDC2, MAMLD1,
MAN2A1, MANBAL, MAP10, MAP3K21, MAP7D2, MARK2P9, MAST1, MBD3L1, MBOAT4, MC2R, MC3R, MCC, MCF2L, MCL1, MCOLN2, MCOLN3, MDGA2, MDM2, MED15, MED31, MEG3, MEG8, MEI1, MEOX2, MESD,
MESTIT1, METTL8, MFAP4, MFSD11, MGA, MGC16703, MGC27382, MGC2889, MICU2, MIER2, MIF-AS1, MIMT1, MINDY2, MIR100HG, MIR101-2, MIR105-1, MIR1185-1, MIR1185-2, MIR1207, MIR1247, MIR1248, MIR127, MIR1276, MIR128-2, MIR1283-1,
MIR1295A, MIR1306, MIR1323, MIR1324, MIR134, MIR135A2, MIR136, MIR137, MIR1469, MIR154, MIR17HG, MIR18A, MIR196A1, MIR198, MIR199A1, MIR19A, MIR204, MIR205, MIR2053, MIR20A, MIR21, MIR211, MIR2114, MIR2116, MIR214,
MIR221, MIR222, MIR2278, MIR2355, MIR23B, MIR23C, MIR27B, MIR299, MIR29B2, MIR29C, MIR300, MIR3074, MIR3117, MIR3119-1, MIR3119-2, MIR3120, MIR3123, MIR3125, MIR3128, MIR3129, MIR3147, MIR3148, MIR3150A, MIR3150B, MIR3169,
MIR3175, MIR3177, MIR3182, MIR3185, MIR3194, MIR31HG, MIR3201, MIR320B1, MIR337, MIR339, MIR33A, MIR3618, MIR3648-1, MIR3663, MIR3667HG, MIR3687, MIR3689A, MIR3689B, MIR3689C, MIR3689D1, MIR3689D2, MIR3689E, MIR3689F, MIR374A, MIR376A1,
MIR376A2, MIR376B, MIR376C, MIR379, MIR382, MIR3912, MIR3916, MIR3920, MIR3924, MIR3928, MIR3973, MIR3974, MIR3975, MIR411, MIR4255, MIR4260, MIR4262, MIR4264, MIR4272, MIR4273, MIR4278, MIR4289, MIR4290, MIR4291, MIR4297,
MIR4300, MIR4303, MIR4307, MIR431, MIR4317, MIR432, MIR4327, MIR433, MIR4417, MIR4422, MIR4440, MIR4454, MIR4460, MIR4468, MIR4472-1, MIR4473, MIR4474, MIR4475, MIR4490, MIR4500, MIR4500HG, MIR4508, MIR4514, MIR4520-1, MIR4520-2,
MIR4533, MIR4535, MIR4540, MIR4639, MIR4685, MIR4697, MIR4719, MIR4743, MIR4770, MIR483, MIR485, MIR487A, MIR488, MIR493, MIR494, MIR495, MIR496, MIR498, MIR504, MIR506, MIR507, MIR508, MIR510, MIR512-1, MIR512-2,
MIR516B1, MIR518A2, MIR520A, MIR520E, MIR520F, MIR521-2, MIR523, MIR524, MIR525, MIR526A1, MIR526A2, MIR539, MIR541, MIR543, MIR545, MIR548AI, MIR548AL, MIR548D1, MIR548F3, MIR548F4, MIR548F5, MIR548I4, MIR549A, MIR561, MIR570,
MIR602, MIR615, MIR636, MIR654, MIR655, MIR658, MIR663A, MIR663B, MIR767, MIR892A, MIR9-2, MIR92A1, MIR99A, MIR99AHG, MIRLET7B, MIRLET7C, MIRLET7D, MKRN3, MLC1, MLLT10P1, MLLT3, MLNR, MMP2, MNDA, MNS1,
MON1B, MON2, MORC2, MORC2-AS1, MOV10L1, MRGPRG, MRGPRG-AS1, MROH7, MROH7-TTC4, MROH9, MRPS11, MRPS14, MRTFA, MS4A1, MS4A13, MS4A2, MS4A3, MS4A5, MSL3B, MST1P2, MTAP, MTM1, MTMR1, MTMR10, MTMR3,
MTRNR2L5, MTUS2, MUC2, MXRA5, MYADML, MYF5, MYF6, MYH7B, MYL12A, MYLK-AS1, MYO18B, MYO3A, MYSM1, MYT1L, MYZAP, N4BP2L2, N4BP3, NAA60, NAPEPLD, NAXD, NBPF1, NCAM1, NCAM2, NCF4, NCOR1P1,
NDN, NDUFA13, NDUFA6, NEAT1, NEFH, NEFM, NEK7, NELL1, NETO1, NEUROD1, NEUROG1, NEUROG2, NEXN, NFIA, NFIB, NFKBIB, NHLH2, NIBAN1, NIBAN3, NKAIN2, NKAPL, NKX2-3, NKX2-6, NKX6-1, NLRP10,
NLRP3, NLRP4, NLRP5, NLRP6, NLRP8, NLRP9, NME6, NME8, NMUR2, NNAT, NNMT, NOD2, NOS3, NOX5, NPAP1, NPBWR1, NPM1, NPNT, NPR3, NPSR1, NPTN, NPY4R, NR1I3, NR2F2, NR3C1,
NRBF2, NRBP2, NRSN1, NRSN2, NT5C1B, NT5C1B-RDH14, NT5C3A, NTNG1, NTNG2, NTPCR, NUAK2, NUDT16L2P, NUP210P1, NUP58, NUS1, NWD2, NXPE1, NXPE2, NXPH1, OAS1, OBP2A, OCA2, OGT, OLFM3, OLFM4,
OLIG1, OLIG3, OMA1, OPN1SW, OPN3, OPRM1, OR10A7, OR10G4, OR10H2, OR10H3, OR10H4, OR10J1, OR10J3, OR10J5, OR10K1, OR10K2, OR10R2, OR10S1, OR10T2, OR10W1, OR10X1, OR10Z1, OR11G2, OR11H2, OR11H4,
OR11H6, OR11L1, OR12D2, OR14A16, OR14I1, OR1D2, OR1E2, OR1F1, OR1J2, OR1L1, OR1L3, OR1L4, OR1L6, OR1L8, OR1M1, OR1Q1, OR2AK2, OR2AT4, OR2C1, OR2C3, OR2F2, OR2G2, OR2G3, OR2G6, OR2J2,
OR2L13, OR2L2, OR2L3, OR2L8, OR2M1P, OR2M2, OR2M3, OR2M4, OR2M5, OR2M7, OR2S2, OR2T1, OR2T10, OR2T11, OR2T12, OR2T33, OR2T4, OR2T6, OR2T8, OR2W1, OR2W3, OR2W5, OR2Z1, OR3A1, OR3A2,
OR3A3, OR3A4P, OR4A15, OR4A16, OR4C11, OR4C12, OR4C15, OR4C16, OR4C3, OR4C45, OR4D5, OR4F15, OR4K13, OR4K14, OR4K15, OR4K17, OR4M1, OR4N2, OR4Q3, OR51F1, OR52R1, OR56A5, OR5J2, OR6V1, OR6W1P,
OR6Y1, OR7E156P, OR7E5P, OR7G1, OR7G2, OR7G3, OR8D4, OR8H1, OR8H2, OR8H3, OR8I2, OR8J1, OR8J3, OR8K1, OR8K3, OR8K5, OR8U1, OR8U8, OR9G1, OR9G9, OSM, OSMR, OTOP1, OTUD6A, OTX1,
OXTR, P2RX2, P2RX5-TAX1BP3, P2RX6, P2RY8, P4HA3, PABPN1, PACSIN2, PAEP, PAGE1, PAH, PALM2AKAP2, PALMD, PAPLN, PAPOLB, PAPPA2, PAR1, PAR4, PARS2, PARVA, PASD1, PATZ1, PAX3, PAX5, PAX6,
PAX9, PAXX, PCDH8, PCDHA1, PCDHA10, PCDHA11, PCDHA12, PCDHA13, PCDHA2, PCDHA3, PCDHA4, PCDHA5, PCDHA6, PCDHA7, PCDHA8, PCDHAC1, PCDHB1, PCDHB19P, PCDHB3, PCDHB4, PCDHGA1, PCDHGA10, PCDHGA12, PCDHGA3, PCDHGA4,
PCDHGA5, PCDHGA6, PCDHGA7, PCDHGA9, PCDHGB2, PCDHGB4, PCDHGB5, PCDHGB6, PCDHGB7, PCDHGB8P, PCDHGC4, PCGEM1, PCNX2, PCP4L1, PCYT1A, PDCD1LG2, PDE1C, PDGFD, PDHA2, PDHX, PDILT, PDPK1, PEA15, PEAK1, PEG10,
PEG3, PELI2, PGBD5, PGK2, PHC2, PHETA2, PHF2, PHF20, PHF2P1, PI4K2B, PI4KA, PIAS1, PICALM, PICSAR, PID1, PIGC, PIGG, PIGK, PIGM, PIGR, PIK3R5, PIM3, PIP5K1P1, PIRT, PISD,
PITX1, PIWIL1, PIWIL2, PIWIL3, PKD2L2, PKDREJ, PLA2G3, PLA2G4F, PLA2G6, PLAAT1, PLEKHA5, PLGRKT, PLK5, PLPP3, PLPP4, PLXNA2, PML, PMP22, PNPLA3, POLE2, POLE4, POM121L12, POTEC, POTED, POTEH,
POU3F4, POU4F1, PPARA, PPIG, PPM1F, PPP1R15A, PPP1R17, PPP1R3A, PRAC1, PRAC2, PRAMEF12, PRB3, PRDM13, PRDM2, PRDM9, PRDX6, PRKAR1B, PRKD1, PRLH, PRLHR, PRMT6, PROM2, PROZ, PRR20A, PRR20B,
PRR20C, PRR20D, PRR20E, PRR23A, PRR23B, PRR23C, PRR34, PRR5, PRRC2C, PRSS37, PRSS38, PRUNE2, PSCA, PSG1, PSG10P, PSG6, PSG7, PSMB7, PSMD5, PSME3IP1, PTCHD4, PTENP1, PTER, PTGDR, PTGFR,
PTGR3, PTGS1, PTH2R, PTOV1, PTPN3, PTPRC, PTPRD, PTPRN2, PTPRT, PWAR5, PWWP3B, PXDNL, QKI, RAB37, RAB4A, RALGPS1, RALGPS2, RALYL, RANBP17, RBAK-RBAKDN, RBFOX1, RBM15B, RBM26-AS1, RBM33, RBM44,
RBMXL1, RBMXL2, RBMXL3, RBMY2FP, RBPJ, RCL1, RCN1, REEP3, REG1A, REG1B, REG1CP, REG3A, REG3G, REREP3, RERGL, REXO4, RFK, RHOB, RIBC2, RIMS4, RIN3, RIPPLY3, RIT2, RNF130, RNU5F-1,
RO60, ROBO1, ROCK1P1, RPA2, RPF1, RPL10, RPL10L, RPL12, RPL23, RPLP1, RPS14, RPS2, RPS4Y1, RPS4Y2, RPS7P5, RPSA2, RPSAP52, RPTOR, RSAD2, RSPRY1, RTL1, RUSC2, S100A10, SACK1G, SAE1,
SAMM50, SAR1A, SATB1, SBF1P1, SBNO2, SCPEP1, SDCCAG8, SDF4, SDR42E1, SEC62, SELE, SELENOF, SELENOM, SELL, SELP, SEPHS2, SEPT5-GP1BB, SERPINA3, SERPINA4, SERPINA5, SERPINA7, SERPINA9, SERPINE1, SERPINE2, SERTAD4-AS1,
SF3A2, SFI1, SFSWAP, SH3BP4, SH3GLB1, SH3YL1, SHANK3, SHCBP1L, SHE, SHISAL2A, SHROOM2, SI, SIGLEC5, SIGLECL1, SILC1, SIRAL2, SIX3, SIX6, SKOR1, SLC10A4, SLC13A5, SLC15A1, SLC15A4, SLC15A5, SLC1A6,
SLC22A12, SLC22A15, SLC24A2, SLC24A4, SLC24A5, SLC25A2, SLC25A24, SLC25A51P1, SLC30A7, SLC30A8, SLC35F4, SLC38A2, SLC39A10, SLC45A2, SLC5A1, SLC66A1LP, SLC6A16, SLC7A5, SLCO4C1, SLCO6A1, SLFN12L, SLITRK1, SLITRK2, SLITRK3, SLITRK4,
SLITRK5, SMAD3, SMAD6, SMC2, SMC5, SMCR9, SMDT1, SMG7, SMIM12, SMIM15, SMIM21, SMOC2, SMTN, SNAP29, SNAR-E, SNAR-F, SNAR-H, SNHG14, SNHG28, SNHG29, SNHG5, SNHG9, SNORA10, SNORA11B, SNORA21,
SNORA63, SNORA64, SNORA65, SNORA70, SNORA70G, SNORA78, SNORA81, SNORA84, SNORD107, SNORD108, SNORD113-1, SNORD113-2, SNORD113-4, SNORD113-5, SNORD113-6, SNORD113-7, SNORD113-9, SNORD114-17, SNORD114-18, SNORD114-19, SNORD114-20, SNORD114-21, SNORD114-22, SNORD114-23, SNORD114-24,
SNORD114-25, SNORD114-26, SNORD114-27, SNORD114-28, SNORD114-29, SNORD114-30, SNORD114-31, SNORD115-1, SNORD115-2, SNORD115-3, SNORD115-4, SNORD115-5, SNORD115-6, SNORD115-7, SNORD115-8, SNORD115-9, SNORD116-10, SNORD116-11, SNORD116-12, SNORD116-13, SNORD116-14, SNORD116-15, SNORD116-16, SNORD116-17, SNORD116-18,
SNORD116-19, SNORD116-2, SNORD116-20, SNORD116-21, SNORD116-22, SNORD116-23, SNORD116-24, SNORD116-25, SNORD116-26, SNORD116-27, SNORD116-28, SNORD116-29, SNORD116-3, SNORD116-6, SNORD116-7, SNORD116-8, SNORD116-9, SNORD123, SNORD12B, SNORD12C, SNORD2, SNORD36A, SNORD36B, SNORD36C, SNORD37,
SNORD49A, SNORD49B, SNORD50A, SNORD50B, SNORD65, SNORD83A, SNORD83B, SNRPB2, SNRPN, SNURF, SNX16, SNX18, SNX19, SNX20, SNX29P2, SNX32, SNX33, SNX7, SNX8, SOCS1, SOCS3, SOX2-OT, SOX30, SPACA7, SPAG17,
SPAG6, SPARC, SPATA16, SPATA17, SPATA19, SPATA22, SPATA31D1, SPATA31D3, SPATA31D5P, SPATA31H1, SPATA41, SPATA8, SPECC1L, SPESP1, SPHKAP, SPMIP3, SPRTN, SPRY3, SPSB1, SREBF2, SRRM2, SRSF2, SRXN1, SRY, SSTR1,
SSX2IP, ST13, ST20, ST6GALNAC3, ST6GALNAC5, ST8SIA2, ST8SIA6, STAG3, STARD10, STK31, STK38L, STKLD1, STOM, STXBP6, STYXL2, SUCO, SULT4A1, SUMO3, SUN1, SUN5, SUSD1, SUV39H1, SVEP1, SVOPL, SYCP3,
SYT13, TACSTD2, TADA3, TAF7, TAFA5, TAOK2, TARM1, TAS1R2, TAS1R3, TASOR, TBC1D30, TBL1X, TBPL2, TBX15, TBX18, TBX2, TBX20, TBX22, TBX4, TBXT, TCF12, TCL1B, TCL6, TCN1, TDP1,
TDRD10, TDRD6, TDRP, TEKT4, TEKT4P2, TENT5C, TENT5D, TEX10, TEX22, TEX35, TEX9, TGFB1I1, THBS1, THEM4, THSD4, THSD7B, TICAM2, TIGD7, TIMD4, TJP3, TLNRD1, TLR4, TM4SF4, TMBIM4, TMCO1,
TMCO5A, TMED1, TMED10P1, TMEFF1, TMEM167B, TMEM184B, TMEM185B, TMEM200A, TMEM212, TMEM213, TMEM220, TMEM225, TMEM233, TMEM255B, TMEM44, TMEM51-AS1, TMEM89, TMEM8B, TMPRSS12, TMPRSS15, TNFSF14, TNFSF4, TNK1, TNRC6B, TNS4,
TOLLIP, TOM1L1, TOMM22, TOR4A, TOX2, TP53RK, TPRXL, TPST2, TPTE, TRA2B, TRAK1, TRANK1, TRAPPC12, TRAT1, TRIM36, TRIM44, TRIM58, TRIM60, TRIML2, TSHZ1, TSPAN18, TSPEAR-AS1, TSPYL5, TSSK6, TTC8,
TTF2, TTLL10, TTLL2, TTYH1, TUBA1C, TUBA3C, TUBA3D, TUBA8, TUBG2, TUBGCP4, TUG1, TUSC1, TUSC7, TYRO3P, TYRP1, UBC, UBE2NL, UBE2QL1, UBE3A, UBE4A, UBFD1, UGCG, UPB1, USE1, USP29,
USP44, USP9Y, UTP25, VAC14, VAMP4, VANGL1, VAPB, VAT1L, VAV3, VCY1B, VEGFC, VGLL2, VILL, VIM, VN1R5, VPS37B, VPS39, VSTM2A, VTCN1, WBP2NL, WDR74, WLS, WNT2, WNT7A, WNT7B,
WWC3, WWOX, XCR1, XKR3, XKR4, XKR6, XKR9, XPA, XPNPEP3, YIPF5, YJU2B, YPEL3, YWHAH, YWHAH-AS1, ZBED4, ZBED6, ZBTB43, ZCCHC7, ZFP30, ZFP37, ZFP42, ZFP69, ZFP69B, ZFP82, ZFP90,
ZFP92, ZFR, ZFR2, ZIC2, ZIC5, ZIK1, ZIM2, ZKSCAN7, ZMAT5, ZMYM6, ZNF124, ZNF133, ZNF137P, ZNF141, ZNF180, ZNF2, ZNF20, ZNF208, ZNF230, ZNF257, ZNF264, ZNF268, ZNF280B, ZNF280D, ZNF300,
ZNF321P, ZNF331, ZNF347, ZNF354C, ZNF397, ZNF43, ZNF436-AS1, ZNF439, ZNF44, ZNF454, ZNF461, ZNF471, ZNF501, ZNF502, ZNF506, ZNF510, ZNF512, ZNF514, ZNF518B, ZNF527, ZNF528, ZNF529, ZNF534, ZNF540, ZNF542P,
ZNF544, ZNF550, ZNF551, ZNF556, ZNF558, ZNF559, ZNF559-ZNF177, ZNF560, ZNF561, ZNF562, ZNF563, ZNF564, ZNF566, ZNF567, ZNF568, ZNF569, ZNF570, ZNF571, ZNF572, ZNF573, ZNF577, ZNF578, ZNF582, ZNF583, ZNF586,
ZNF587, ZNF594, ZNF595, ZNF597, ZNF599, ZNF600, ZNF605, ZNF606, ZNF607, ZNF610, ZNF611, ZNF613, ZNF614, ZNF626, ZNF644, ZNF649, ZNF663P, ZNF671, ZNF676, ZNF7, ZNF716, ZNF717, ZNF718, ZNF729, ZNF732,
ZNF735, ZNF736, ZNF737, ZNF738, ZNF74, ZNF75A, ZNF763, ZNF765, ZNF766, ZNF772, ZNF773, ZNF776, ZNF781, ZNF782, ZNF787, ZNF788P, ZNF790, ZNF792, ZNF793, ZNF799, ZNF8, ZNF808, ZNF813, ZNF816, ZNF823,
ZNF826P, ZNF829, ZNF83, ZNF833P, ZNF835, ZNF836, ZNF841, ZNF844, ZNF845, ZNF846, ZNF850, ZNF875, ZNF876P, ZNF879, ZNF880, ZNF883, ZNF91, ZNF99, ZNFX1, ZPBP2, ZSCAN1, ZSCAN12P1
